Organism: Homo sapiens
Source: Harmonizome dataset GeneSigDB Published Gene Signatures
Set type: PubMedID
Association: gene-PubMedID associations by PubMedID of publication reporting gene signature
Measurement: association by data aggregation

Genes (74):
DLX2, TSHZ1, HSD17B2, CDKN1C, BCL3, PRLR, SLC1A4, FBN2, ANKZF1, IL24, ISG20, RPS6KA2, PRSS3, BMP2, MMP10, RUSF1, CSRP1, EPOR, ARHGEF2, CDKN1A, WNT7B, KLHL26, CD68, ARG2, ZSWIM8,
IL1B, NEURL1, DNAJB2, ALG12, HBEGF, KLF4, PSG1, CYP1B1, ALOX5AP, SPAG4, NFKB2, NPAS2, PTGS2, MAP1LC3B, CDH4, THBD, SYNE3, IL33R, LRRC19, PTX3, DUSP1, CBS, MMP1, GADD45B, SERPING1,
FLNB, NRG1, FUT3, ALOXE3, FOXA2, IL13RA2, ADAM8, CCNA1, NR1D1, TULP2, NDRG1, EPS8L1, SOCS3, PTK6, GTPBP2, SLC7A1, SH2D2A, RUFY3, MAFF, PON1, CBX4, SERPINB2, GADD45A, MMP3

Set: 15958547-SuppTable2
Study: PMID:15958547
Link: http://genesigdb.org/genesigdb/signaturedetail.jsp?signatureId=15958547-SuppTable2
